Gene set: KIF17
Species: Homo sapiens
Database: Harmonizome dataset Pathway Commons Protein-Protein Interactions
Description: kinesin family member 17.  (NCBI Entrez Gene Database, 57576)
Link: http://www.ncbi.nlm.nih.gov/gene/57576
Set type: interacting protein
Association: protein-protein associations from low-throughput or high-throughput protein-protein interaction data
Measurement: association by data aggregation

Genes (8):
PHAF1, MAP3K10, XPO1, UBC, FHL5, MAP3K11, APBA1, GFI1B
